Organism: Danio rerio
Source: Alliance of Genome Resources disease annotations
Evidence codes: IEA electronic annotation; TAS traceable author statement

Associated genes (29):
- arpc5a (actin related protein 2/3 complex, subunit 5A): marker via orthology, IEA based on Arpc5 (Rno)
- arpc5b (actin related protein 2/3 complex, subunit 5B): marker via orthology, IEA based on Arpc5 (Rno)
- atp5pd (ATP synthase peripheral stalk subunit d): marker via orthology, IEA based on Atp5pd (Rno)
- bglapl (bone gamma-carboxyglutamate (gla) protein, like): implicated via orthology, IEA based on Bglap (Rno)
- duox (dual oxidase): implicated, TAS (sa13017) PMID:30700401; TAS (sa9892) PMID:30700401 | implicated via orthology, IEA based on DUOX2 (Hsa), Duox2 (Mmu)
- egr1 (early growth response 1): marker via orthology, IEA based on Egr1 (Rno)
- fosaa (Fos proto-oncogene, AP-1 transcription factor subunit a): marker via orthology, IEA based on Fos (Rno)
- fosab (Fos proto-oncogene, AP-1 transcription factor subunit b): marker via orthology, IEA based on Fos (Rno)
- foxe1 (forkhead box E1): implicated via orthology, IEA based on Foxe1 (Mmu)
- g6pd (glucose-6-phosphate dehydrogenase): marker via orthology, IEA based on G6pd (Rno)
- gh1 (growth hormone 1): marker via orthology, IEA based on Gh1 (Rno)
- ghra (growth hormone receptor a): marker via orthology, IEA based on Ghr (Rno)
- ghrb (growth hormone receptor b): marker via orthology, IEA based on Ghr (Rno)
- igf1 (insulin like growth factor 1): marker via orthology, IEA based on Igf1 (Rno)
- inhbb (inhibin subunit beta B): marker via orthology, IEA based on Inhbb (Rno)
- nefla (neurofilament light chain a): implicated via orthology, IEA based on Nefl (Rno)
- neflb (neurofilament light chain b): implicated via orthology, IEA based on Nefl (Rno)
- nefmb (neurofilament medium chain b): implicated via orthology, IEA based on Nefm (Rno)
- ngfrb (nerve growth factor receptor b): marker via orthology, IEA based on Ngfr (Rno)
- pax8 (paired box 8): implicated via orthology, IEA based on PAX8 (Hsa), Pax8 (Mmu)
- ppargc1a (peroxisome proliferator-activated receptor gamma, coactivator 1 alpha): marker via orthology, IEA based on Ppargc1a (Rno)
- runx2a (RUNX family transcription factor 2a): implicated via orthology, IEA based on Runx2 (Mmu)
- runx2b (RUNX family transcription factor 2b): implicated via orthology, IEA based on Runx2 (Mmu)
- slc5a5 (solute carrier family 5 member 5): implicated via orthology, IEA based on SLC5A5 (Hsa)
- tg (thyroglobulin): implicated via orthology, IEA based on Tg (Mmu)
- tpo (thyroid peroxidase): implicated, TAS (zf3605) PMID:35367205 | implicated via orthology, IEA based on TPO (Hsa), Tpo (Mmu)
- trhra (thyrotropin-releasing hormone receptor a): implicated via orthology, IEA based on Trhr (Mmu)
- trhrb (thyrotropin-releasing hormone receptor b): implicated via orthology, IEA based on Trhr (Mmu)
- tshr (thyroid stimulating hormone receptor): implicated via orthology, IEA based on Tshr (Mmu), Tshr (Rno)

Further genes annotated to more specific terms (15):
- foxi3a (forkhead box I3a)
- irs4a (insulin receptor substrate 4a)
- foxi1 (forkhead box i1)
- ezh2 (enhancer of zeste 2 polycomb repressive complex 2 subunit)
- duoxa (dual oxidase maturation factor)
- kat6b (lysine acetyltransferase 6B)
- iyd (iodotyrosine deiodinase)
- thrab (thyroid hormone receptor alpha b)
- tbl1x (transducin beta like 1 X-linked)
- nkx2-5 (NK2 homeobox 5)
- slc26a4 (solute carrier family 26 member 4)
- tshba (thyroid stimulating hormone subunit beta a)
- glis3 (GLIS family zinc finger 3)
- thraa (thyroid hormone receptor alpha a)
- foxi3b (forkhead box I3b)

Disease: congenital hypothyroidism
A hypothyroidism that is present at birth.
Identifier: DOID:0050328
Synonyms: congenital myxedema; Cretinism; Endemic Cretinism; Fetal Iodine Deficiency Disorder
Parent terms: is a physical disorder; is a hypothyroidism; is a Dwarfism; is a Endocrine Bone Diseases
Child terms with annotated genes: Ohdo syndrome, SBBYS variant (1); neonatal diabetes mellitus with congenital hypothyroidism (1); familial thyroid dyshormonogenesis (10); Weaver syndrome (1); Congenital Nongoitrous Hypothyroidism (10)
